Organism: Homo sapiens
Source: Probes & Drugs

Targets (5):
- L3MBTL1 (L3MBTL histone methyl-lysine binding protein 1): biochemical pActivity 4.7
- GAA (alpha glucosidase): biochemical pActivity 4.5
- PPO2: biochemical pActivity 6.42
- KDM4E (lysine demethylase 4E): biochemical pActivity 4.55
- RORC (RAR related orphan receptor C): biochemical pActivity 5.32

Compound: SALICYLALDEHYDE THIOSEMICARBAZONE
